Organism: Gallus gallus
Source: Gene Ontology annotations
Aspect: biological process
Evidence codes: IBA biological aspect of ancestor; IEA electronic annotation; ISS sequence or structural similarity

Genes annotated directly (4):
- GPX1 (glutathione peroxidase 1): involved in, IBA; IEA
- NFE2L1 (nuclear factor, erythroid 2 like 1): involved in, ISS PMID:10601325; ISS PMID:11342101; ISS PMID:20385086
- NFE2L2 (nuclear factor, erythroid 2 like 2): involved in, IBA; IEA
- PARK7 (Parkinsonism associated deglycase): involved in, IEA; ISS

Genes annotated directly: involved in, IEA (42):
A0A8V0YNK0, ABL1, ABL2, ARNT, ATF2, ATF4, ATP13A2, BRF2, CD36, CHCHD2, CUL3, EIF2S1, ERMP1, ETV5, FBXO31, FOXO1, HIF1A, HTRA2, LONP1, LRRK2, NQO1, PINK1, PNPT1, PRDX3, PRKAA2,
PRKD1, PRR5L, PYCR1, PYROXD1, RAD52, RBX1, SESN2, SETX, SIRT2, SLC4A11, SOD2, STK24, STK25, STK26, VKORC1L1, VRK2, ZC3H12A

Genes annotated directly: involved in, IBA (10):
FANCC, GPX2, GPX3, GPX4, GPX7, GPX8, GSR, LOC101749201, SRXN1, TXNRD3

Further genes annotated to more specific terms (48):
A0A8V0YWF9, ADPRHL2, ANKZF1, APOA4, AQP1, ATM, CAT, CCS, CYGB, CYP1B1, DAPK1, DFNB59, ECT2, FABP1, FER, FOS, GBE, GPR37, GPR37L1, MAP3K5, MAPK13, MB, MGST1, NET1, NOS3,
OGG1, OSER1, PDCD10, PEX10, PEX12, PEX13, PEX14, PLA2R1, PLEKHA1, PPEF2, PPIF, PRDX1, PTPRK, RELA, SIRT1, SOD1, SOD3, SRC, SYK, TET1, TNFAIP3, TRPA1, TRPM2

GO term: cellular response to oxidative stress
Any process that results in a change in state or activity of a cell (in terms of movement, secretion, enzyme production, gene expression, etc.) as a result of oxidative stress, a state often resulting from exposure to high levels of reactive oxygen species, e.g. superoxide anions, hydrogen peroxide (H2O2), and hydroxyl radicals.
Identifier: GO:0034599
Parent terms: is a response to oxidative stress; is a cellular response to chemical stress
Child terms with annotated genes: cellular response to reactive oxygen species (54); cellular response to hydroperoxide (4); oxidative stress-induced premature senescence (1)
